Organism: Xenopus laevis
Source: Alliance of Genome Resources disease annotations
Evidence codes: IEA electronic annotation

Associated genes (2):
- bckdk.L (branched chain ketoacid dehydrogenase kinase L homeolog): implicated via orthology, IEA based on BCKDK (Hsa)
- bckdk.S (branched chain ketoacid dehydrogenase kinase S homeolog): implicated via orthology, IEA based on BCKDK (Hsa)

Disease: branched-chain keto acid dehydrogenase kinase deficiency
An amino acid metabolic disorder that is characterized by autism, epilepsy, intellectual disability, and reduced levels of branched-chain amino acids that has material basis in homozygous mutation in the branched chain keto acid dehydrogenase kinase gene (BCKDK) on chromosome 16p11.
Identifier: DOID:0090126
Synonyms: autism-epilepsy syndrome due to branched chain ketoacid dehydrogenase kinase deficiency; BCKDKD; BCKDK deficiency; BCKDK-RELATED CONDITION; BCKDK-RELATED DISORDERS
Parent terms: is a autosomal recessive disease; is a intellectual disability; is a autistic disorder; is a epilepsy; is a Metabolic Brain Diseases, Inborn; is a amino acid metabolic disorder
